Mesoplodon stejnegeri: curated Gene Ontology annotations
Source: UniProt-GOA
Evidence codes: ISS sequence or structural similarity

cytoplasm (cellular component, GO:0005737)
- SRY (Sex-determining region Y protein): located in, ISS

nuclear speck (cellular component, GO:0016607)
- SRY: located in, ISS

nucleus (cellular component, GO:0005634)
- SRY: located in, ISS

sarcoplasm (cellular component, GO:0016528)
- MB (Myoglobin): located in, ISS

nitrite reductase activity (molecular function, GO:0098809)
- MB: enables, ISS

oxygen carrier activity (molecular function, GO:0005344)
- MB: enables, ISS

peroxidase activity (molecular function, GO:0004601)
- MB: enables, ISS

removal of superoxide radicals (biological process, GO:0019430)
- MB: involved in, ISS
